Organism: Mus musculus
Source: miEAA, miRTarBase mature

microRNAs (2):
- mmu-miR-128-3p
- mmu-miR-124-3p

microRNA set: Abhd5
